PMC11307883__F3
Homo sapiens, Harmonizome dataset PFOCR Pathway Figure Associations 2024

Metabolic pathways of the microRNAs and their target genes (Pathway Figure Optical Character Recognition, )

Study: PMC11307883
Link: https://pfocr.wikipathways.org/figures/PMC11307883__F3.html
Set type: pathway
Association: protein-pathway associations extracted from figures in published literature
Measurement: association by literature curation

Genes (26):
ABAT, CDKN2A, ALDH5A1, CDK6, NIT2, IL6, RB1, ALDH4A1, SKP1, CAD, CDK2, E2F1, CCND1, GLUL, CDK4, MAX, CCNE1, SKP2, GLS2, GLUD1, GAD1, CDKN2B, CPS1, CSF3R, GFPT2,
PPAT
